buccal
Homo sapiens, Harmonizome dataset GeneRIF Biological Term Annotations

Set type: biological term
Association: gene-biological term associations from literature-supported statements describing functions of genes
Measurement: association by literature curation

Genes (20):
BMAL1 GRPR MMP7 MME TP63 TP53 JAK2 CALCR PER1 MUC5B FGF7 TP73 CDKN2A ECE1 ADAM17 TGFBR2 DAPK1 CCND1 HGF CLOCK
